Gene set: NCIH1573
Species: Homo sapiens
Database: Harmonizome dataset DepMap CRISPR Gene Dependency
Description: Lung Adenocarcinoma cell line (Cancer Dependency Map)
Link: https://depmap.org/portal/cell_line/ACH-000916
Set type: cell line
Association: gene-cell line associations by sensitivity of cell line to gene knockdown
Measurement: relative cell proliferation

Genes (1643):
WDR31, ANKDD1B, QNG1, PLGRKT, ZMAT3, FRMD3, ASB1, STEAP4, MLANA, C19orf33, OPN5, KIAA0408, ZMAT1, HCN4, SERPINA9, MAN2A1, FEZ2, UBQLNL, SYT10, CLDN12, DLG2, NSG2, RTL8A, KCNK9, NPTXR,
METTL21C, OR5C1, ABCA13, GCDH, LSM14B, C20orf141, SLCO5A1, SDS, ACTL9, FSTL1, TBC1D2, DRD1, CD34, TMEM63C, HMX1, STK32A, BFAR, PLAG1, RBM43, NUPR1, RNF220, ALOX15B, ATP7B, SPACA1, MAB21L4,
CLEC1B, RASAL2, GALNT15, TMEM65, CCDC149, GALNT10, PRR5, CFAP107, HARBI1, POU4F1, KRTAP13-4, FAM24A, KRTAP1-1, ROR1, GPX1, PTGES, AQP9, EYA1, TTC28, DPRX, HSD17B2, SOD3, OR1L6, TMEM204, GCFC2,
TCIRG1, HSPB8, STAC, KLK9, CCDC160, RNF113B, SLC25A14, BCL2L10, FMOD, EDN3, HS3ST2, KLLN, TBCCD1, HRNR, ASB18, ANKDD1A, ULBP3, CNIH3, RLBP1, PRKCQ, CCDC125, DCUN1D3, NR1I2, NICN1, KLK14,
NOVA2, SNTG2, C1QL2, BTN3A2, GPR35, CCL21, DYNLT2, TMEM131L, PLA2G2A, MFAP5, LRRC23, YIPF4, CRYBB3, TAS2R7, RNASE4, TSBP1, TEK, SOHLH2, NEU1, TUFT1, ACSL6, PCDHGA5, LIPM, KIFAP3, CLDN20,
PPFIBP1, POU3F1, TLL2, TBC1D32, ZBBX, CCL2, STEAP1B, FBH1, PKDCC, PAQR7, TSC22D4, SLC36A3, WNT8B, TXNDC15, KLK5, RHBDD1, FGFBP2, MATK, SLITRK2, CARD6, C11orf24, TMEM223, IQCH, SYTL4, CHST13,
MIEF2, TWIST1, IRX6, CFAP68, ZNF414, AVPI1, OR6C74, SOCS2, CCSER2, TDRD6, SH3GLB2, GPR162, YTHDF1, RNF144A, TM4SF20, PMAIP1, PAQR9, C8B, FREM2, ZNF391, IFT70B, ANXA2, EEF1A2, PKHD1L1, PTGR2,
UMODL1, REP15, PIK3R3, KLRG2, PLEKHG4, RUSF1, CLTB, ZNF415, SPRYD7, TMEM14A, PLVAP, CARF, KIF26A, RBP1, ADD3, ACSM2B, MROH7, GAPDHS, DENND6B, C5AR1, NTRK1, SLC39A2, OR51B6, SLC47A1, NAP1L3,
CACNA1D, FMN1, HPS5, MCC, ZNF354B, CORO2B, SPACA9, UNC13D, LANCL1, KMT5C, SPRY3, DEFA4, MYH4, NRIP2, SP5, PRPS1L1, CNR2, LGALS8, ARHGDIA, TSKU, LIPG, TSPAN6, CELF3, GRAMD4, ABLIM2,
IGFBPL1, TMEM134, TSPAN12, HYAL2, TUBB3, KCNK12, CYP26B1, LRFN4, ARSK, DKK1, ILKAP, DBP, LXN, LRRC8E, MYOM3, ADAM33, KCTD13, POTEE, ALX1, SORBS2, MAN1A1, GRB14, CCDC78, DMRT2, UBQLN2,
PRLR, RANBP17, SESN1, SLC5A8, DGCR2, MPG, ZNF248, ING5, PLLP, PTGIR, GABRR2, SECISBP2L, PTGDR2, SAG, OR4D6, ERO1B, FAM241A, GARRE1, KPNA7, RASL10A, MOV10L1, INO80D, RASEF, SEC14L5, ZSWIM7,
NPHP3, IFI27, ANO2, SULT4A1, TNC, BRINP1, MSI1, MRTFB, UNC79, PIPOX, MAGEH1, IL26, RNF44, RAG2, FOXC1, SDC3, CHD6, BAIAP2, SLC27A2, KRT81, ACAA1, ACADS, HHIPL2, SLC39A6, TRMT2B,
PNMA1, ENDOU, DOK5, IL34, KHDC3L, PDGFRL, ARG2, MAVS, VWA3A, CCDC27, MEP1A, CXCL16, DYNLT3, MAGED1, BST2, ANKRD53, GPR88, ACOT2, MYEF2, CHEK2, CTSH, LHB, ARHGEF2, PKIG, FAM241B,
SHBG, MIMS2, BMP5, MAP6, KLHL30, SAC3D1, ZC3H6, KCNK3, CD300C, MIGA2, CCBE1, ERICH1, SORBS3, TAS2R13, ITPKC, FBXL13, FATE1, LYPD3, UBXN6, LRP4, SORCS1, TANC1, FIZ1, TMEM170A, MAS1L,
ASB11, STYXL2, SERTM1, ARHGEF4, ABCB11, MINPP1, ZDHHC4, SLC27A1, REXO5, KCTD3, IRX3, BASP1, ARHGEF10, ANKAR, ADCY1, LCORL, CORIN, SLC25A27, PLIN3, TMEM74B, RASSF5, IQCC, CNTRL, DHRS4L2, S1PR2,
REC114, GRIK2, IGSF22, TOLLIP, ECI1, WNT4, NAP1L2, NUP42, ADPGK, NR1H4, NEU3, HACE1, PCYOX1, BBIP1, C10orf120, DGUOK, SIX3, FGD3, GRM6, CTSL, ATM, FAN1, MESP1, HSPB9, FGF9,
KRT82, MME, LBH, IL27RA, SLC5A7, USP11, OSMR, OSBPL8, SH3BP4, IFRD2, TMED8, UQCC6, TNIP2, ANKRD2, TANC2, HINT1, CHM, CTSS, KLF2, PRDX6, ECHDC2, SEC24B, PTN, MTNR1A, SLAIN1,
BMAL1, IDH1, SKAP2, PNPO, TGFA, ZNF841, PTS, GLT8D2, RASAL1, KBTBD13, ZNF195, NCOA1, ZNF862, C4BPA, LACTB2, CNP, ARL4C, EPHB6, MSS51, ALDH2, SCT, RLN3, DPEP1, GJA9, GSTP1,
FSHB, DPEP3, CCL24, LY6H, CYP2D6, EYS, ST18, N4BP2L2, LAMP5, SMPX, GP5, PCDHB6, VWF, ADAMTS4, FAM3D, ARHGAP44, KLK1, TBC1D15, EMP3, H1-0, FBN3, HOXA1, TRIM29, ATG4A, ELL3,
TKTL2, GCH1, AKAP8L, AKAP14, KIFC2, EMILIN1, AREL1, ZNF276, CREG2, OR4C12, STX6, MGP, BSPRY, NUDT3, COL18A1, PACRGL, CYSTM1, GABBR1, KCNC4, ITPRID1, SNAP47, NCK1, ZNF625, SNX8, HECTD2,
BLOC1S3, PANX1, ULK2, OR51Q1, BTBD6, LMTK2, KLKB1, GPR45, CYTH3, RBPMS, OBI1, ADARB1, PIANP, ABCA2, ABHD18, TSPAN2, FLYWCH2, MTTP, RNF207, IL20RB, PIR, SAMD12, FAM177A1, DPYSL4, SH2D1A,
ZNF287, NCMAP, PVR, RNF157, DRD3, SNX30, AIRE, OR5A2, SLC25A40, RAB3D, LPL, LRRN3, FCSK, EEF1AKMT2, KLF15, BPI, TMEM252, TOMM5, ZCWPW1, USP43, ZNF782, SPEM1, HILPDA, UPF3A, CST9,
SPRYD3, CABP4, ZNF804B, C8orf34, ABCD1, PLXDC1, MYL4, ATG14, STAP1, OCEL1, TRABD2B, CERKL, OR5P2, CFAP43, FREY1, GALNT12, CAMK2B, ANTXR1, KBTBD12, OR1F1, TNRC6C, OBSL1, ZNF517, KLK4, CDHR3,
DCBLD2, NEURL1, BACH1, CNOT10, TARM1, MAP1LC3C, TAOK1, TMCO4, PHF3, MINAR1, OR1L8, CYP26C1, TRIM52, VSIG1, GPR151, CFAP57, VAPB, ADAMTS2, OTC, BORCS7, LEPR, PGAP4, MTMR12, MAP3K3, SGPL1,
RNF150, CDH19, NRG3, GRK7, KRTAP22-1, DNAH1, GJB2, YY2, AMZ1, LY9, CALHM6, KLF13, PNOC, TBX5, MLH1, CIMAP1C, UBXN4, CXCL3, MOB2, LRIT1, SVOPL, SFI1, XKR7, CISH, TTC7B,
SPTAN1, TMBIM4, KCNK4, DGKI, KLK2, TAL2, USP6NL, ADA2, TSPO, CEP68, TRIML1, LMBR1, FBXO3, UHRF2, RIMS1, ZYG11B, TNS2, DHRS11, ABLIM1, OR8H1, PCDHGB4, GPBAR1, TTLL5, PCDHB15, UBASH3A,
CD320, SP140L, H3C6, IFNGR2, SLC24A3, GPR4, TTC16, APLF, ZNF704, RELCH, MTUS1, AMDHD2, ZPBP, ERICH3, OTOF, BOC, OC90, NCR3LG1, ALDH16A1, GABRA5, SFXN5, SBF1, BTN2A1, ATXN2, GSTM3,
FUT9, LNX2, PPP4R4, GRK5, ASCL5, PNLIP, HES2, MAIP1, OPRK1, CYP4F22, CNIH2, CIMIP2A, ISLR, ALDH1A1, HGFAC, SSR3, PABIR2, SCG3, ARHGAP25, KCNJ6, PITPNM1, REPS1, HES1, UCN, MIGA1,
HS6ST2, CFAP70, FUOM, LARP1B, C12orf57, TNNI1, ADAM10, CDCP1, PHEX, NXPH4, LAMB1, EPHB1, RGS22, TMEM62, PDF, GRK4, CLDN23, ZNF568, ACSF3, FBXO21, SPRY1, PTPN3, GAB3, CHCT1, CASD1,
SERPIND1, GSDMD, PNP, ARHGAP24, HOXB9, ABHD16B, C2orf69, SRM, CHID1, MPIG6B, ANG, NOTO, UBR2, ZNF350, GHDC, SH3KBP1, MEIS3, LRSAM1, PATE1, NDUFV3, HMGXB3, ZFP90, TBC1D26, HSD17B3, TEX26,
FAM221A, SLURP2, UBQLN3, RTP1, TRIM31, DNMBP, SLC36A4, FUT3, IL17RD, CPNE5, ZBTB8B, PIGL, ZCCHC18, CXCR6, MLXIPL, TMEM117, SPRED1, SWSAP1, OR6Q1, TAGAP, MMP20, LINGO4, ACP3, CCL4, MCEE,
SCRT1, NDRG1, HSPBP1, C2CD4C, HLA-F, SLC44A2, TMEM179B, HTR1F, CDK2AP2, NHSL3, PLA2G5, MEOX2, OR10Z1, ISX, SP8, OVGP1, MROH6, TNFSF13B, SYCN, SELENOM, PTPRM, ACOT7, IFNL2, EXTL2, PCDHGB7,
RNASE11, ZBTB48, DZANK1, SLC39A3, OPN4, LRRC66, GJB1, CFAP46, ZNF202, DBF4B, TMEM63A, APOA5, BBOX1, CLTCL1, MVB12B, SEMA3E, IMPG2, F2, QDPR, CXCR1, MAPK8IP1, DNAJB5, GUCA1B, CTIF, SCN2B,
ST6GAL2, PCDHGB2, DCAF12L1, EPGN, HOXA4, ELFN1, GREM2, IL11, TTR, TMEM200A, CD72, PP2D1, AVL9, PLXDC2, IRAK1, OTOG, MTA1, HEYL, CHRNB1, OR2A25, EFNA3, H1-10, PACSIN2, CLK4, THAP7,
ZFP69B, SYNJ2BP, DIAPH2, TYW5, CLEC4A, PRSS54, ARMC3, ABI2, CACNB2, LRP5, FCRLB, LILRB1, ZNF879, PCDHGA10, WDFY2, ACTRT1, PDGFC, KLHL36, TMEM37, UGT2A1, ZNF397, KCNMB4, NRG4, AGO3, GCK,
ANKRD46, RTL3, FAM167B, AKAP7, C9, DDR1, ZBTB4, GRIN3B, SLA, ISLR2, OR52K2, NIF3L1, FAM185A, FRMD4B, FRZB, STAT5B, SMIM12, OXCT1, OR52N5, HOXC12, LDOC1, AOX1, KLHL1, TLDC2, ZNF334,
NIBAN3, LPCAT1, ZNF470, CARD9, ERVFRD-1, GNG4, VNN1, PHKG2, SLC6A11, EYA3, SLC5A1, CD55, MYO7B, OSTM1, ASCL2, ACTL8, TNFRSF21, UBAP2, CALHM4, DIP2C, TMPRSS3, TINAGL1, DNAJC5B, IL15, PMP22,
CDK5RAP2, CLEC4M, KRTCAP3, TMX4, CYP2S1, ULK4, THSD7A, ADGRF5, GAL3ST3, SIRPG, SRPX, EPCIP, REEP5, PAX6, DSG3, SLC10A2, TRIM56, PPP1R3D, RTN2, TMEM200C, MAGEB3, TBX20, TEPSIN, OR10H1, MADD,
ENKD1, DCAF8, FOXL1, TRIM77, OLA1, DPP3, TAS2R10, LAMA1, AWAT1, KREMEN1, TEX47, AKR1C4, OR9I1, MAFK, BMP15, TTLL12, IFT122, MAP3K21, PI16, PRSS57, CSPG4, LHX2, ELFN2, KRTAP1-5, CAPN10,
KCNH3, PITPNM3, GIMAP4, SLC19A3, LCP2, CCDC120, ESYT1, OR2W1, RGS3, RASGRP4, GSTA5, CD164L2, ANKRD50, GRAMD1A, PLEKHO2, SERINC4, WNT16, EFNB3, CCDC157, KCNAB3, PHRF1, PUM1, TGM7, DMP1, SNTB1,
VSX1, MFGE8, NOS3, RTP3, WDR76, NRGN, PAX3, TLR4, FBXW10, ORMDL1, BMP8B, FAM222A, NDST4, DEFB113, SEMG2, DAB1, GAS1, GAS2, ASCC2, H2BC18, BSN, TNFRSF11A, HCFC2, NALCN, NTAN1,
UBE2E3, CD151, PLAC8, CCDC166, CCDC110, H4C7, SH2D4A, PTH1R, TLCD3A, BCL9, PID1, ST8SIA3, GNB5, C19orf47, UGT1A4, CREB5, AK8, ATG13, TMEM255A, LGMN, TCEANC2, FMR1NB, ADCYAP1, COMMD6, ETHE1,
MYL10, KLHDC8B, CASP1, CCDC102B, AJM1, RHOF, MOK, SCP2D1, SIX6, CYREN, CAMK4, CD82, GSTA1, NFAM1, DIPK1C, CDC42EP1, STYXL1, KRT71, RTL1, PMM1, SRSF12, ABCA5, PDIA5, AADAC, SFT2D3,
SLC6A5, RTN1, GK5, FGF23, HBB, SYCP2L, ADM2, ZNF135, SMIM15, AGAP3, SERPINA6, LPAR5, PLXNC1, HPCA, ATAD2B, LTA, PTPRG, PIGA, HTR3C, BTNL8, CCDC182, RAB9A, MGAT3, TCP11, ACADM,
RHOD, PFKM, CGA, BLTP3A, JMJD4, BOK, KIF16B, SNORC, MAN1C1, KCNMA1, VSTM1, CPEB1, FBXO44, NT5E, PTGS2, HTR2B, KPLCE, LRRC31, SIDT2, GPC3, MLLT3, HLA-DQB1, TBX22, PTGER4, MRNIP,
SIGMAR1, EPB41, SSR4, VSNL1, ANGPT2, NPHS1, NCF2, DYNLT1, CYP4A22, HEBP2, NKX2-2, PRPH2, TRPV5, CLDN3, PRELID2, TTC39C, NECAP1, ITM2C, UBD, PRICKLE4, KLRF2, SMTN, ROR2, ITGBL1, HOXB13,
C8A, ZNF605, HOXD1, ZKSCAN7, CA11, TLL1, SPMIP7, PRSS12, TMEM221, PKIB, ARHGEF16, SCGB1D4, MARCHF4, CNRIP1, IL23R, ANKS4B, GP1BB, ENTR1, MARK1, HAND1, LGR4, SLC13A3, ZSCAN2, FYN, SMOC1,
SDK1, CCDC102A, APLNR, PPP1R12B, RUNX3, CTSA, MAT2B, LIPJ, RSPH4A, TMPRSS9, USP19, ZNF114, ZNF432, TAAR6, GMIP, GPR101, ZNF860, BRMS1, GAGE12H, LRCH3, USP2, ITPKA, HPS3, KCNA7, FBXO22,
ABCC8, SOX18, CATSPERB, SLF2, CEP126, TGIF1, ZDHHC22, DBNDD2, RHD, DGKD, PRKAR2B, NKIRAS2, SYNPO2L, NEUROD4, KIF19, RLN2, TBL2, DGAT2, CATSPERG, TNFRSF13B, NRTN, CENPB, PDIA2, UGT1A1, SPINT1,
TTLL7, JPH4, MTARC1, PRAF2, DNASE1L3, RAD54L2, CDC42EP2, TCEA1, FLACC1, U2AF1L4, LONRF1, AEBP1, PNMA2, MXI1, NUDT1, NID1, CADM3, ZNF177, ZDHHC24, TMEM106A, PSKH1, SFT2D2, NUB1, SGCZ, LDLR,
LRATD1, KLRG1, HDAC4, FAM89A, SPEM2, CENPX, OTUD6A, MAPK15, TUBG2, MATN3, BSX, VLDLR, CHRNB4, LRRC58, ACOT6, CASK, UST, ALDH6A1, PHTF2, ALOX5AP, MYEOV, POLN, SHTN1, AFAP1L1, TMEM132A,
SUCLG2, KRTAP21-3, ADH1A, OR2G3, PNPLA1, DNAJC24, CAPN6, ZNF549, ANKRD29, OR2Y1, LSP1, RGMA, CEP131, GLYCTK, NFE2L2, MAMDC2, KLK13, CBY3, CIB1, MKKS, VSX2, ALPK1, TBPL1, P2RY14, TMEM255B,
CDK5R1, ASPM, TP73, IGF2, DMAC2L, NHLH1, MPPED2, PCLAF, KLK12, CIBAR2, HTR1D, TNFSF15, OLFML2A, TECRL, ARHGAP8, GRIA2, JOSD1, CIAO2A, TMEM138, TMEM89, EME2, ZNF576, TEX2, GPR152, GJD2,
KCNAB1, OR2L3, CSN2, PRR7, PAQR8, APTX, PLPPR1, NTS, PRKD1, KRT24, RAET1G, C4orf46, PON1, ZNF624, PDZD8, CCDC33, OR2S2, FUNDC2, DNAAF8, RBMXL2, GLB1L3, PMFBP1, PANX2, KCNMB1, GBGT1,
FGD4, TMEM126B, HES4, MUC21, NLRP12, KRTAP16-1, PLK3, ZNF503, LEPROTL1, UQCC4, TMEM130, ALKBH3, LZTFL1, POU5F2, MAGEB2, PTCH2, PCGF2, OR51B5, GZMK, TRAF4, SULT1A2, BICDL2, TTC3, IL2, HDAC10,
SMUG1, UNC13B, HCRT, MFSD12, PRSS33, ISYNA1, HTR3B, IL12B, CFAP299, ING1, MMP17, DISC1, FBXO24, ZNF804A, TRIM26, CCDC39, CAPZA3, BMP7, SLC24A5, KCNK15, MAGEF1, PACSIN3, IZUMO2, DNER, EPDR1,
TMEM171, TXNDC5, DDX50, DENND5A, ICAM4, LGALS3, LIPN, KCTD18, S100A2, FABP12, STKLD1, MAST1, ZRANB3, ZSCAN32, HNRNPH2, RANBP3L, NME7, RAD51AP1, KRT25, RELT, CFI, ZC3H12A, SORD, AMBRA1, TAF11,
SULT1A1, INPP5J, SFRP4, BTN3A1, C15orf61, TMC7, NAA60, NKIRAS1, CHRNA3, ZXDA, DEFB110, TMEM109, LTAP1, SPINK6, HCRTR2, SLC46A2, ZBTB9, HIBADH, APOA1, CD1C, CEACAM16, C4BPB, DNAH3, MLX, HUS1B,
CORO6, CEP85, ANO9, NANP, BEX4, SLC35G2, NT5C3B, SYDE1, CYTH4, STK25, MAST2, CYP2C9, CCDC43, TFE3, OGFOD3, CCNG2, ATP8A2, CAMK1G, GLS2, RFNG, MAOA, CDH18, PIGH, MYT1L, UBN1,
TSPO2, SCAPER, PDLIM5, MBD5, SLC25A46, ARSL, PADI1, DNMT3L, PLAAT3, COX4I2, TAPT1, PRPH, BFSP2, FCHO1, PIGF, OR13H1, ZNF438, NLRX1, ANGPTL4, GXYLT1, CRAT, OR6C6, SCLY, AFAP1, ARHGAP39,
INHBA, POGZ, ZNF500, MYO1B, TAAR5, ARSF, BCDIN3D, MAP3K9, RAC3, LIAT1, FNDC4, CDCP2, CENPV, KRTAP12-3, EBPL, ETFA, BRSK1, LHX4, TAS2R8, VGLL1, CLCNKA, ATXN1, TATDN2, SYTL2, ATE1,
BNC1, CNTNAP2, RNF224, CETN3, KIF22, CLDN8, CNTN6, IRX5, AK2, OSR2, EBF2, PPP2R2C, BPIFB2, KCNMB2, TBC1D25, BLOC1S5, TCEAL8, OR52N1, ASCL4, NCAM2, DMRT1, LRP3, NANOS1, PRKN, ENTREP2,
SERINC1, TJP3, ARMCX5, CNTN5, WFDC5, EDEM1, KPNA1, AADACL2, JMJD8, PARP15, LCE3A, CELA1, THAP2, PRKAB1, GLYR1, ZNF773, TMEM160, ISOC1, HEPH, EIF2AK1, EDN1, RAI14, ZFPL1, GDPD1, FBXL12,
LHX9, FAM229A, C4orf17, CD276, ENTPD1, ARL5C, MMP28, TAB3, VAV3, E2F2, COL13A1, BCL9L, MXD4, CYP2B6, DVL1, DACT3, RASL11A, SMYD2, EPHA8, PHYKPL, DNHD1, CCDC85A, FGF5, RNF125, NANOS2,
CDKL2, RGS4, PLSCR5, AGTRAP, NOX5, RAPGEF5, XPNPEP2, HAS3, OTOS, NDFIP1, ZBTB6, CTNNA3, TCEAL4, BHLHA15, PAGE1, PHF7, STYK1, MSLN, MUC16, GAL3ST4, ARAP3, BSPH1, FAHD1, FZD1, SLC38A9,
IGF1, NCK2, KIF13A, COL4A6, CFB, OSGEPL1, FAM3A, ETFB, TASL, AMFR, COPRS, FPGT, PRAMEF4, WNK4, GSTCD, PEG3, PTGES2, MITF
